Organism: Homo sapiens
Source: Harmonizome dataset DisGeNET Gene-Disease Associations
Set type: disease
Association: gene-disease associations curated from genetic association studies
Measurement: genetic association by data aggregation from genome-wide association and other genetic association studies

Genes (14):
- OPRM1 (opioid receptor mu 1)
- GABRA1 (gamma-aminobutyric acid type A receptor subunit alpha1)
- GLUL (glutamate-ammonia ligase)
- PRKDC (protein kinase, DNA-activated, catalytic subunit)
- GC (GC vitamin D binding protein)
- NOS1 (nitric oxide synthase 1)
- MAOB (monoamine oxidase B)
- GABRB1 (gamma-aminobutyric acid type A receptor subunit beta1)
- TNF (tumor necrosis factor)
- SCN1A (sodium voltage-gated channel alpha subunit 1)
- GABRG2 (gamma-aminobutyric acid type A receptor subunit gamma2)
- MAOA (monoamine oxidase A)
- LTA (lymphotoxin alpha)
- TSPO (translocator protein)

Gene list: Hepatic Coma
Link: https://www.disgenet.org/browser/0/1/0/C0019147
